# FOXP1 (forkhead box P1) (part 3 of 4)

Organism: Homo sapiens
Source: UniBind robust binding sites
Method: ChIP-seq peaks with a well-placed motif match, within 1000 bases of a transcription start site; from most of the collection's experiments

Genes with a site, most supported first, continued:
SLC7A6, ZFP90, RNA5SP429, TANGO6, ENSG00000260914, TMED6, ENSG00000259900, CYB5B, NOB1, PDPR, EXOSC6, DDX19B, ENSG00000260537, FCSK, ENSG00000260156, ZNF19, AC010547.2, TAT-AS1, RNU6-208P, AC009097.3, SNORD71, AP1G1, ATXN1L, ENSG00000279592, ZNF821,
AC009127.1, DHODH, ENSG00000289937, HP, HPR, DHX38, TXNL4B, ENSG00000279591, ZFHX3, HCCAT5, PSMD7, PSMD7-DT, AC009053.2, PDPR2P, RNU6-237P, RFWD3, TMPOP2, WDR59, ZFP1, BCAR1, TMEM170A, ENSG00000261717, CNTNAP4, MON1B, NUDT7,
WWOX-AS1, WWOX-AS2, MAF, ARLNC1, CMC2, CENPN, ENSG00000286221, PKD1L2, ENSG00000279021, CMIP, HSD17B2, ENSG00000261235, OSGIN1, WFDC1, KLHL36, KIAA0513, ENSG00000289551, LINC02139, GSE1, RNU1-103P, AC018695.8, ENSG00000289423, KLHDC4, CA5A, AC134312.6,
AC138512.1, CYBA, MVD, SNAI3-AS1, AC138028.6, LINC00304, ZNF778-DT, ZNF778, ANKRD11, RNU6-430P, RPL13, ENSG00000200084, CDK10, LINC02166, SPIRE2, TCF25, CENPBD1P, AFG3L1P, DBNDD1, DRC4, URAHP, AC133919.2, RPH3AL, ENSG00000262294, VPS53,
TIMM22, PITPNA-AS1, SLC43A2, RILP, MIR22HG, SERPINF2, SERPINF1, ENSG00000262445, AC090617.1, MNT, CLUH, ASPA, HASPIN, ENSG00000263219, PELP1, PELP1-DT, ARRB2, TM4SF5, PSMB6, ENSG00000230201, PFN1, ZNF594, BACC1, SLC16A11, DLG4,
ELP5, CTDNEP1, TMEM256, ENSG00000262481, ZBTB4, TNFSF13, AC016876.3, CD68, SHBG, CHD3, ALOXE3, ENSG00000288993, VAMP2, ENSG00000266824, MIR4521, CTC1, RPL26, ENSG00000263809, ENSG00000288750, CCDC42, LINC00670, HS3ST3A1, ENSG00000230647, PIGL, UBB,
AC093484.2, SNHG29, RNASEH1P2, TNFRSF13B, AC104024.3, ENSG00000225442, MED9, PEMT, ENSG00000274836, GID4, ATPAF2, ENSG00000154874, ENSG00000291090, FBXW10, AC107982.2, EPN2-AS1, B9D1, AC124066.1, MAPK7, SLC47A1, ALDH3A2, AC115989.1, ALDH3A1, AKAP10, MAP2K3,
WSB1, MIR4522, ENSG00000266356, KSR1, ENSG00000273171, VTN, AC015917.2, FOXN1, PIGS, NEK8, FLOT2, AC024267.6, PHF12, PIPOX, ENSG00000263709, NUFIP2, NSRP1, AC104984.2, hsa-mir-423, MIR423, MIR3184, TMIGD1, AC005562.1, RPS17P3, MIR4733,
EVI2B, ENSG00000265118, EVI2A, LRRC37B, ENSG00000264300, ENSG00000265293, ENSG00000264458, MYO1D, TMEM98, LIG3, RFFL, AC004223.2, SLFN13, AC015911.2, AC015849.4, CCL16, ENSG00000275688, CCL15, ZNHIT3, TADA2A, ACACA, AC243571.2, DDX52, HNF1B, NPEPPSP1,
MLLT6, AC006449.2, PCGF2, PSMB3, SNORA21, SNORA21B, RPL19, MED1, PGAP3, IKZF3, ORMDL3, PSMD3, NR1D1, ENSG00000279199, CASC3, RARA, TOP2A, LOC105371773, CCR7, ENSG00000279775, KRT12, KRT23, KRTAP2-3, KRT15, JUP,
C17orf113, STAT5B, MLX, PSMC3IP, AC067852.5, TUBG1, RETREG3, TUBG2, WNK4, PSME3, AOC4P, RNU6-287P, G6PC1, RND2, BRCA1, NBR1, ENSG00000267002, ENSG00000267340, RNU2-1, LOC124904146, LINC00910, RNU2-4P, ENSG00000288909, ETV4, G6PC3,
ASB16, LOC124904153, RNU6-453P, FAM171A2, AC015936.2, HEXIM2-AS2, ENSG00000267278, MAP3K14, ARHGAP27, ENSG00000291175, MAPT, KANSL1, KANSL1-AS1, ENSG00000289729, WNT3, ENSG00000291209, CDC27, ENSG00000228782, ENSG00000291120, LRRC46, MRPL10, ENSG00000264920, ENSG00000263798, AC018521.2, CBX1,
HOXB8, AC091179.1, TTLL6, B4GALNT2, FLJ40194, ZNF652, ZNF652-AS1, AC027801.1, ENSG00000249176, DLX4, PDK2, ENSG00000250282, MRPL27, EME1, ENSG00000262759, AC021491.4, AC005921.2, ENSG00000278963, SPAG9, HLF, MMD, AC090618.1, RNU6-1158P, COIL, SCPEP1,
AC015845.2, CUEDC1, VEZF1, ENSG00000280233, MKS1, LPO, LOC105371841, TSPOAP1, ENSG00000285897, MTMR4, RNU1-108P, RNVU1-34, SKA2, SMG8, ENSG00000278863, MIR4729, CLTC, AC091271.1, MIR21, TUBD1, RPS6KB1, H3P42, APPBP2, ENSG00000259349, TBX2,
AC005746.2, ENSG00000267280, INTS2, MED13, AC005828.4, DCAF7, ENSG00000288894, LIMD2, STRADA, CCDC47, DDX42, SMARCD2, ICAM2, RPL31P57, DDX5, CEP95, LRRC37A3, AMZ2P1, GNA13, AXIN2, CEP112, APOH, ENSG00000289587, HELZ, ENSG00000266473,
RN7SL756P, BPTF, C17orf58, ENSG00000237854, LOC124904048, ENSG00000291214, AC007780.1, WIPI1, ABCA6, ABCA5, ENSG00000271101, LINC02097, ENSG00000288605, ENSG00000266501, SSTR2, ENSG00000264860, COG1, AC097641.2, MTNAP1, CPSF4L, TTYH2, RNA5SP448, GPRC5C, NAT9, SLC38A12,
FDXR, HID1, SUMO2, NUP85, SLC25A19, GRB2, ENSG00000265342, MIR3678, TMEM94, CASKIN2, TSEN54, AC087749.2, EXOC7, RNF157, PRPSAP1, SPHK1, CYGB, AC015802.5, ENSG00000267084, LOC105274304, MXRA7, MFSD11, SRSF2, MIR636, AC016168.1,
SNHG20, AC111182.1, SEPTIN9, AC111170.2, TMC6, PGS1, LOC124900399, C1QTNF1, CBX2, AC116025.2, SGSH, RNF213, CHMP6, ENSG00000279692, HGS, ARL16, SLC25A10, MCRIP1, P4HB, ARHGDIA, NPB, AC145207.7, SLC16A3, MIR6787, CSNK1D,
ENSG00000287737, CYBC1, AC132938.6, ENSG00000279744, FOXK2, WDR45B, ENSG00000279613, FN3KRP, ENSG00000263063, AC024361.1, QTGAL, IL9RP4, CLUL1, YES1, AP000894.4, ENSG00000265907, MYOM1, AP001025.1, DLGAP1-AS6, AP002478.2, AP005203.1, MIR3976HG, MIR4317, L3MBTL4, AP005202.2,
LOC124900409, LOC124904242, TWSG1, TWSG1-DT, AP001033.3, RALBP1, LINC02856, ENSG00000266891, AP005271.1, NAPG, AP005120.1, LINC01255, AP001109.1, MIR7153, GNAL, AP005137.2, ENSG00000266955, ENSG00000266995, RNU6-170P, PRELID3A, SPIRE1, AP005482.2, AP005131.4, LDLRAD4, RNMT,
MIMS1, RPL36AP49, ENSG00000283294, ROCK1, GREB1L-DT, SNRPD1, RPL34P32, ENSG00000265758, RBBP8, AC090912.1, MIR4741, CABLES1, NPC1, LINC02958, TTC39C, RNA5SP452, ZNF521, AC007996.1, CHST9, AC090506.1, ENSG00000265888, RNF125, ENSG00000263917, ENSG00000228835, KLHL14,
DTNA, ENSG00000289867, ZNF397, ZSCAN30, ZNF271P, AC011815.1, AC116447.1, INO80C, ENSG00000267140, ENSG00000289891, AC090229.1, AC087683.2, LINC00907, SETBP1, IER3IP1, ENSG00000267228, MIR4527HG, DYM-AS1, DYM, C18orf32, AC100778.3, MIR1539, ACAA2, SCARNA17, ENSG00000252139,
ENSG00000267322, ENSG00000266997, MBD1, CXXC1, MRO, MEX3C, POLI, ENSG00000277324, MIR4529, LOC105372126, ENSG00000267325, AC027584.1, TXNL1, ATP8B1-AS1, RNU6-742P, ENSG00000231544, ENSG00000267209, LOC105372143, ENSG00000267396, ALPK2, RELCH, ZCCHC2, AC022726.2, KDSR, KDSR-DT,
VPS4B, ENSG00000275448, AC068112.1, TMX3, DOK6, LINC01909, ENSG00000266304, ENSG00000278971, NETO1, TIMM21, FBXO15, PTGR3, TSHZ1, ENSG00000266256, ZNF236, ZNF236-DT, ENSG00000266844, ENSG00000264736, ATP9B, CTDP1, CTDP1-DT, AC068473.5, AC021594.2, HSBP1L1, RBFA,
AC090360.1, TPGS1, ENSG00000266933, CDC34, ENSG00000267036, AC004156.1, PTBP1, CFD, MED16, RNU6-9, ARID3A, TMEM259, RNU6-2, MIDN, ENSG00000279488, NDUFS7, GAMT, DAZAP1, MBD3, UQCR11, ENSG00000267059, TCF3, AC012615.4, AC012615.1, CSNK1G2,
IZUMO4, MOB3A, AP3D1, PLEKHJ1, SF3A2, MIR6789, SPPL2B, LSM7, AC092068.1, ENSG00000288906, TLE2, ENSG00000280103, FZR1, TBXA2R, CACTIN, MRPL54, ZFR2, ZBTB7A, MAP2K2, EBI3, STAP2, LRG1, ENSG00000267385, TIPE1, AC005339.1,
MYDGF, MIR7-3HG, ENSG00000290068, PTPRS, TINCR, ENSG00000233270, SAFB2, SAFB, ENSG00000289543, FUT5, RANBP3, RANBP3-DT, ENSG00000284490, AC011471.2, GTF2F1, ENSG00000214347, MIR6790, AC008760.2, ZNF557, MBD3L3, ARHGEF18, ENSG00000267852, MCOLN1, CAMSAP3, ENSG00000269711,
EVI5L, SNAPC2, TIMM44, AC010336.8, FBN3, MIR4999, MARCHF2, HNRNPM, ENSG00000279827, ZNF414, ENSG00000267986, ADAMTS10, NFILZ, ZNF699, ZNF559, ZNF559-ZNF177, ZNF426, ZNF426-DT, FBXL12, UBL5, AC020931.1, EIF3G, DNMT1, ENSG00000167807, FDX2,
CDC37, MIR1181, PDE4A, MIR1238, CDKN2D, AP1M2, MIR199A1, HIKESHIP2, SMARCA4, LDLR, ENSG00000267174, CCDC159, PRKCSH, ODAD3, ELOF1, ZNF627, ZNF833P, ZNF441, ZNF700, ENSG00000267179, ZNF763, ZNF442, ZNF799, ENSG00000268744, ZNF709,
ENSG00000269755, WDR83OS, ENSG00000269590, DHPS, ENSG00000285589, GET3, AC018761.3, MIR5684, JUNB, MAST1, GADD45GIP1, ENSG00000279044, LYL1, TRMT1, YJU2B, C19orf53, AC008686.1, MIR1199, C19orf67, ADGRE5, DDX39A, PKN1, GIPC1, CLEC17A, HACL2,
AKAP8, AC005785.1, WIZ, CYP4F3, CYP4F12, CYP4F11, TPM4, ENSG00000279198, RAB8A, HSH2D, FAM32A, AP1M1, AC020911.3, EPS15L1, ENSG00000289330, CHERP, AC008764.6, SLC35E1, LOC105372295, MED26, ENSG00000141979, SIN3B, USE1, OCEL1, ENSG00000269095,
USHBP1, ABHD8, DDA1, BST2, BISPR, PGLS, PGLS-DT, NIBAN3, ARRDC2, IL12RB1, MAST3, PIK3R2, ENSG00000268173, ENSG00000269145, AC005759.1, LSM4, GDF15, MIR3189, CRTC1, UPF1, COPE, DDX49, SUGP2, ARMC6, NR2C2AP,
ATP13A1, ZNF101, ENSG00000280171, ZNF708, ENSG00000269837, AC092329.4, ENSG00000269107, ENSG00000283201, AC005580.1, UQCRFS1, UQCRFS1-DT, ENSG00000266910, ENSG00000267692, ENSG00000267599, DPY19L3, DPY19L3-DT, SLC7A9, ENSG00000289378, AC008738.1, LSM14A, GARRE1, AC010504.1, PDCD2L, ENSG00000271049, ENSG00000252230,
AC020910.2, ENSG00000269811, ENSG00000279971, ZNF30, ENSG00000270876, GRAMD1A, HPN-AS1, ENSG00000285526, FXYD3, ENSG00000221857, FXYD1, ENSG00000279619, LSR, AC002128.2, HAMP, U62631.1, AC002511.1, ENSG00000288731, ENSG00000289246, DMKN, HAUS5, HAUS5-DT, RBM42, KMT2B, U2AF1L4,
ENSG00000188223, PSENEN, ENSG00000267120, LIN37, NFKBID, TBCB, POLR2I, ENSG00000279504, CAPNS1, ZNF146, ZNF565, ZNF382, ZNF461, AC074138.1, ZNF790, ZNF345, ENSG00000291239, ZNF570, ZNF569, ZNF607, ENSG00000267552, TSLIG3C, ACTN4, SARS2, MRPS12,
AC010605.1, ENSG00000288919, PLEKHG2, SUPT5H, TIMM50, EID2, ENSG00000187534, PSMC4, CCNP, PRX, SERTAD3, SERTAD3-AS1, EGLN2, AXL, TGFB1, AC011462.2, DMAC2, PCAT19, ERFL, ZNF574, ENSG00000289115, DEDD2, CIC, MEGF8, ENSG00000213904,
CEACAM1, PSG11, ZNF575, ZNF576, IRGQ, SRRM5, SMG9, ZNF221, ZNF224, ZNF225-AS1, ZNF225, ZNF233, CEACAM16-AS1, TOMM40, ENSG00000267282, CLPTM1, KLC3, PPP1R13L, POLR1G, MIR6088, RN7SL836P, GIPR, SIX5, SYMPK, MYPOP,
CCDC61, HIF3A, AP2S1, ARHGAP35, NPAS1, ZC3H4, SAE1, DHX34, ENSG00000288827, SLC8A2, SULT2A1, AC011466.3, SYNGR4, TMEM143, KDELR1, CYTH2, LOC105372430, CA11, RNU6-317P, LOC105372432, PPP1R15A, AC026803.2, FTL, PPFIA3, DKKL1,
KASH5, LOC101928295, RPL13A, MIR150, RPS9P4, AP2A1, VRK3, ZNF473, KCNC3, NAPSA, MYBPC2, GARIN5A, EMC10, KLK14, MIR8074, ETFB, AC008750.5, LIM2, FPR1, ZNF649, ZNF350, ZNF615, ZNF766, ENSG00000288953, ZNF611,
ZNF888, ENSG00000269646, ZNF816, ZNF816-ZNF321P, ZNF347, ZNF845, ZNF761, TPM3P9, VN1R103P, ENSG00000238150, CACNG7, LENG1, MBOAT7, TSEN34, ENSG00000224579, LENG8-AS1, ENSG00000267507, PTPRH, AC010327.5, AC010327.7, TMEM86B, BRSK1, TMEM190, AC020922.3, ISOC2,
ENSG00000279063, ZNF628, ENSG00000269859, ZNF524, FIZ1, ZNF865, ZNF784, NLRP11, ZNF787, ZSCAN5A, ZSCAN5A-AS1, ZNF667-AS1, ZNF667, ZNF460, ZNF460-AS1, ZNF17, ZNF772, ENSG00000268163, ENSG00000268266, ZNF776, ENSG00000268750, ZNF587B, ZNF587, ZNF606, ZNF606-AS1,
ZNF329, ZNF544, ENSG00000283515, ERVK3-1, ZSCAN22, LOC105372480, A1BG-AS1, A1BG, ZNF837, ZNF324, SLC27A5, AC012313.9, TRIM28, RN7SL525P, CHMP2A, UBE2M, ENSG00000267858, SH3YL1, ACP1, ENSG00000290112, AC011995.1, TRAPPC12, RNASEH1, RNASEH1-DT, ENSG00000286905,
ENSG00000289136, ALLC, AC017053.1, LINC00487, LOC100506274, AC007463.1, ENSG00000236790, U91324.1, ID2-AS1, ID2, ENSG00000242136, ITGB1BP1, CPSF3, AC104794.2, ENSG00000230952, GREB1, LPIN1, MIR548S, TRIB2, AC009486.2, GACAT3, RAD51AP2, TTC32, ENSG00000271991, ENSG00000223734,
RHOB, ENSG00000290108, HS1BP3-IT1, HS1BP3, APOB, AC010872.2, TDRD15, AC012506.2, WDCP, RNU6-370P, SF3B6, FAM228B, AC009228.1, ENSG00000286829, CENPO, PTRHD1, DNAJC27, DNAJC27-AS1, ENSG00000289567, DTNB, KIF3C, RAB10, ENSG00000214465, SELENOI, CIMIP2C,
CENPA, AGBL5, AGBL5-AS1, KHK, PREB, SLC5A6, ATRAID, ZNF513, PPM1G, GCKR, SUPT7L, SLC4A1AP, RBKS, TRMT61B, WDR43, CLIP4, AC105398.1, CAPN13, RNA5SP90, DPY30, ENSG00000288937, NLRC4, BIRC6, ENSG00000230046, RASGRP3,
ENSG00000119812, ENSG00000228262, HEATR5B, GPATCH11, EIF2AK2, SULT6B1, CEBPZOS, QPCT, ENSG00000285925, AC009229.2, ATL2, LINC02613, SRSF7, GEMIN6, ENSG00000227028, COX7A2L, AC010883.3, ZFP36L2, LINC01126, ENSG00000219391, EPAS1, LINC01820, RHOQ, ATP6V1E2, TTC7A,
AC073283.1, CALM2, ENSG00000273269, MSH2, RPL18AP6, MSH6, U6, FBXO11, LOC100506235, ENSG00000232668, ACYP2, CIMIP6, ENSG00000237887, AC092839.2, CCDC88A, PNPT1, AC007100.1, AC010733.2, USP34, USP34-DT, ENSG00000213486, FAM161A, ENSG00000289247, OTX1, MDH1,
WDPCP, VPS54, ENSG00000223935, LINC02579, ENSG00000226756, AC007880.1, LINC02245, SLC1A4, LINC02576, LOC105369167, VTRNA2-2P, MEIS1, ENSG00000226819, PNO1, DNAAF10, ARHGAP25, AAK1, GMCL1, SNRNP27, PCBP1, PCBP1-AS1, LINC01816, C2orf42, SNRPG, TIMCC,
AC022201.2, ENSG00000235035, ATP6V1B1, TEX261, ENSG00000258881, AC007881.2, MCEE, PAIP2B, ZNF638, ENSG00000289463, EXOC6B, ALMS1, ENSG00000285068, NAT8, ALMS1P1, DGUOK, TET3, AC073046.1, SLC4A5, ENSG00000234521, WDR54, ENSG00000159239, C2orf81, RTKN, LBX2,
LBX2-AS1, AC005041.3, DQX1, M1AP, LINC01291, AC104135.1, LINC01293, TACR1-AS1, LRRTM4-AS1, LINC01964, SH2D6, GGCX, VAMP8, VAMP5, TMEM150A, USP39, AC012511.1, IMMT, AC009309.1, ENSG00000288734, RPIA, EIF2AK3, IGKC, ENSG00000290104, ENSG00000287362,
MRPS5, SNRNP200, KANSL3, CNNM4, ACTR1B, TMEM131, MGAT4A, CHST10, PDCL3, CNOT11, RNF149, MIR5696, CREG2, LINC01102, MRPS9, TSLIG2, ENSG00000272994, ENSG00000230353, RPL27AP4, ENSG00000240935, ENSG00000291125, SULT1C2, SULT1C4, GCC2, GCC2-AS1,
AC108463.2, MIR4435-2HG, AC017002.6, ENSG00000236307, RGPD8, CHCHD5, IL37, IL1RN, PAX8, AC110769.1, DBI, C2orf76, TMEM37, AC010976.1, IWS1, AMMECR1L, ENSG00000232101, KLF2P2, FAR2P2, PLEKHB2, NBEAP2, AC097532.2, AC097532.3, NCKAP5, MGAT5,
ACMSD, CCNT2, ENSG00000224043, UBXN4, DARS1, DARS1-AS1, RN7SKP141, KYNU, ZEB2, ZEB2-AS1, ENSG00000275372, ENSG00000276706, ENSG00000229143, ORC4, MBD5, LOC105373682, NMI, RIF1, CACNB4, ENSG00000283228, AC012066.2, LINC01876, NR4A2, GPD2, ERMN,
ACVR1, UPP2, PKP4-AS1, DAPL1, WDSUB1, CD302, AC009961.4, LINC01806, DPP4, ENSG00000237844, SCN1A, NOSTRIN, CERS6-AS1, DHRS9, PPIG, PHOSPHO2, CFAP210, ENSG00000213160, LOC124900531, METTL5, MYO3B-AS1, ERICH2, ENSG00000234350, GORASP2, SLC25A12,
METAP1D, DLX2, DLX2-DT, ENSG00000232788, PDK1, ENSG00000225205, CDCA7, LINC01960, SP9, CHN1, ATP5MC3, ENSG00000289349, LNPK, HAGLR, ENSG00000237655, OSBPL6, UBE2E3, ENSG00000236153, LOC124907913, ITGA4, ITPRID2, ENSG00000260742, DNAJC10, DUSP19, ZC3H15,
FAM171B, ENSG00000227227, TFPI, PMS1, ORMDL1, NEMP2, NEMP2-DT, GLS, CAVIN2, ENSG00000213946, TMEFF2, ENSG00000226242, HECW2-AS1, SF3B1, HSPE1, HSPD1, HSPE1-MOB4, MOB4, RFTN2, MARS2, SATB2, FTCDNL1, ENSG00000244301, ENSG00000284084, ENSG00000290905,
CFLAR-AS1, CASP8, TMEM237, AC007279.2, SNORD70B, BMPR2, AC064836.3, FAM117B, CARF, WDR12, AC007679.1, AC007383.3, SNORD51, ENSG00000277502, snoZ196, CMKLR2, ATP5POP1, ZDBF2, AC083900.1, RPL9P14, ENSG00000234281, CPS1-IT1, IKZF2, AC079610.1, ATIC,
AC092844.1, ENSG00000237525, LINC00607, XRCC5, RPL37A, RPL37A-DT, ENSG00000233143, AAMP, PNKD, SLC11A1, CTDSP1, AC021016.3, RN7SKP38, USP37, CNOT9, BCS1L, ZNF142, WNT10A, MIR375, CFAP65-AS1, DNAJB2, AC009955.2, ACSL3, MRPL44, ENSG00000224826,
CUL3, DOCK10, IRS1, AC010735.2, RHBDD1, ENSG00000290086, SCYGR5, CCL20, SP140L, RNU6-268P, ENSG00000230385, HIGD2AP1, NUCLEOLIN, LINC00471, TEX44, AC104634.2, PDE6D, NGEF, LOC101928881, DGKD, HJURP, ENSG00000279218, AC122134.1, SH3BP4, AGAP1-IT1,
AC084030.1, PRLH, RAB17, RAB17-DT, ENSG00000288857, ESPNL, ASB1, HDAC4, HDAC4-AS1, AC124861.1, GPR35, MAB21L4, AC005104.1, FARP2, THAP4, DTYMK, ING5, D2HGDH, LINC03100, ENSG00000291147, C20orf96, SOX12, RBCK1, SLC52A3, SDCBP2,
ENSG00000234282, LOC100289473, ENSG00000289955, ZNF343, ENSG00000256566, IDH3B, ENSG00000228293, CPXM1, DDRGK1, MAVS, SMOX, RPS4XP2, RASSF2, ENSG00000252096, SLC23A2, CDS2, PCNA, SHLD1, CRLS1, FERMT1, BMP2, HSPBAP1P1, PLCB4, MKKS, JAG1,
AL161938.1, BTBD3-AS1, AL136460.1, ESF1, NDUFAF5, ENSG00000287410, KIF16B, AL035045.1, KAT14, RIN2, RNA5SP477, ENSG00000233492, LOC105372564, FOXA2, ENSG00000279447, ENSG00000279164, GZF1, CST5, ENSG00000236168, ENTPD6, ENSG00000279322, PYGB, NINL, FRG1BP, HM13,
RNU6-384P, AL110115.2, BCL2L1-AS1, FOXS1, TTLL9, PDRG1, POFUT1, PLAGL2, ASXL1, NOL4L, RPL12P3, BPIFB1, E2F1, AHCY, CDC42P1, PIGU, ENSG00000231034, TP53INP2, NCOA6, MYH7B, GSS, TRPC4AP, ENSG00000279253, ENSG00000235214, UQCC1,
ENSG00000204183, CEP250, MIR1289-1, FER1L4, LOC124904972, AL035420.1, NORAD, MTCL2, AL034422.1, BLCAP, AL109614.1, VSTM2L, AL391095.1, SNHG11, RALGAPB, TOP1, CHD6, SGK2, ENSG00000215467, JPH2, OSER1, OSER1-DT, HNF4A, R3HDML-AS1, STK4,
PIGT, RNU6ATAC38P, TNNC2, SNX21, ACOT8, ZSWIM3, CTSA, NEURL2, PLTP, NCOA5, TP53RK, AL031666.3, ZMYND8, ENSG00000289895, AL357558.3, DDX27, ZNFX1, ZFAS1, SNORD12C, ENSG00000274760, ENSG00000277830, KCNB1, SPATA2, ENSG00000231265, CEBPB-AS1,
LINC01270, LINC01271, PARD6B, NFATC2, LINC01524, ENSG00000231703, ENSG00000197670, ZNF217, ENSG00000236352, MIR4756, BCAS1, CYP24A1, AL133335.2, AURKA, RAE1, RBM38, ZBP1, STX16, AL132655.2, MIR296, GNAS, NELFCD, ENSG00000285091, PRELID3B, ZNF831,
AL160410.1, AL389889.2, PPP1R3D, FAM217B, CDH26, LOC105372705, PSMA7, SS18L1, MTG2, ENSG00000289537, ENSG00000130703, AL357033.3, SLCO4A1-AS1, MRGBP, OGFR-AS1, TCFL5, ENSG00000236527, AL096828.6, HELZ2, GMEB2, MHENCR, ENSG00000229299, UCKL1, MYT1, ENSG00000286155,
ENSG00000286146, HSPA13, LOC105369292, AJ009632.2, MIR99AHG, LINC01549, ENSG00000226580, BTG3-AS1, C21orf91, MIR548XHG, AP000477.2, MIR155, AP001439.1, AP001596.1, LINC00161, RWDD2B, LINC00189, GRIK1-AS3, CLDN8, SOD1, ENSG00000234509, MIS18A, MRAP-AS1, PAXBP1, EPCIP-AS1,
ENSG00000223799, IL10RB, IFNGR2, DNAJC28, DONSON, ATP5PO, SLC5A3, MRPS6, ENSG00000272657, RCAN1, LINC01426, RUNX1-AS1, SETD4, ENSG00000236677, RNU6-992P, ENSG00000230212, DOP1B, MORC3, AP000692.2, CLDN14-AS1, ENSG00000289221, ENSG00000223741, AP000696.2, SIM2, TTC3,
PIGP, DSCR9, DYRK1A, AP001437.1, AP001437.2, ENSG00000289927, ENSG00000289445, ENSG00000235888, BRWD1, HMGN1, LCA5L, SH3BGR, IGSF5, FAM3B, ENSG00000184012, AP001619.1, ENSG00000289322, UMODL1, TFF3, TFF1, WDR4, NDUFV3, MIR6070, RRP1, ENSG00000226543,
TRAPPC10, ENSG00000274225, KRTAP12-3, ENSG00000236382, PTTG1IP, ENSG00000289009, POFUT2, ENSG00000223768, COL18A1-AS2, MCM3AP, YBEY, C21orf58, LOC128092249, DIP2A, ENSG00000289421, PRMT2, ENSG00000253460, ENSG00000231004, SLC25A18, AC016026.2, MIR648, FAM247B, ENSG00000260924, ENSG00000289481, CDC45,
TXNRD2, AC007731.3, SERPIND1, SNAP29, PI4KA, THAP7, THAP7-AS1, ENSG00000284060, YDJC, SDF2L1, AP000553.3, PPIL2, YPEL1, ENSG00000289564, MAPK1, ENSG00000228161, IGLVV-66, ENSG00000227710, IGLV6-57, VPREB1, ENSG00000232603, IGLVI-42, ENSG00000253889, ENSG00000275772, IGLC5,
IGLJ7, ENSG00000234928, LOC124900476, GUSBP11, SMARCB1, MIF, CABIN1, ENSG00000225098, SPECC1L, ENSG00000215464, SPECC1L-ADORA2A, GUCD1, LRRC75B, BCRP3, ENSG00000284233, ENSG00000237601, GRK3, GRK3-AS1, MYO18B, HPS4, MIR548J, PITPNB, TTC28-AS1, ENSG00000277460, TTC28,
CHEK2, Z93930.3, ZNRF3, ZNRF3-AS1, AP1B1, ENSG00000290778, ENSG00000285697, AC005529.1, THOC5, ASCC2, GAL3ST1, DUSP18, OSBP2, MORC2-AS1, MORC2, TUG1, AL096701.3, EIF4ENIF1, AL096701.4, FBXO7, ENSG00000236054, SYN3, Z82244.1, AL049747.1, MYH9,
TXN2, AL022313.3, MPST, TST, TMPRSS6, CYTH4, CDC42EP1, GGA1, PDXP-DT, PDXP, GCAT, CSNK1E, DDX17, TOMM22, ENSG00000228274, SUN2, NPTXR, CBX6, AL022318.1, APOBEC3B, APOBEC3C, ENSG00000284554, LOC124905119, RPS19BP1, ENSG00000229999,
MRTFA, MCHR1, EP300, MIR1281, LRRC37A14P, TOB2, ENSG00000289841, DESI1, XRCC6, SREBF2, WBP2NL, SMDT1, NDUFA6, NDUFA6-DT, AL021878.2, RRP7A, PACSIN2, MCAT, ENSG00000224856, PARVB, PHF21B, KIAA0930, SIRAL2, CERK, TBC1D22A,
TRCR1, AL008636.1, ZBED4, PIM3, MIR6821, MOV10L1, PANX2, NCAPH2, LMF2, CHKB, CHKB-DT, IL5RA, SETMAR, ENSG00000144455, ENSG00000275981, LOC124906209, EDEM1, AC026202.3, SSUH2, ENSG00000291007, RAD18, SRGAP3-AS2, THUMPD3, AC026191.1, BRPF1,
JAGN1, EMC3, ENSG00000291224, BRK1, ENSG00000272410, ENSG00000289763, GHRL, RPL32, IQSEC1, ENSG00000223398, ENSG00000228242, ENSG00000290044, XPC, LSM3, COL6A4P1, CAPN7, HACL1, BTD, AC090953.2, SATB1, ENSG00000228956, UBE2E2, UBE2E2-DT, NR1D2, ENSG00000265028,
ENSG00000272554, NGLY1, OXSM, LRRC3B, ENSG00000225386, AZI2, ZCWPW2, ENSG00000283563, RBMS3, RBMS3-AS3, ENSG00000287774, LINC01985, TGFBR2, KLHL25P1, RNA5SP127, ENSG00000288926, OSBPL10, ZNF860, CMTM7, CMTM6, CNOT10, GLB1, TMPPE, UBP1, PDCD6IP,
PDCD6IP-DT, LINC01811, ARPP21, RNU6-1301P, CTDSPL, ENSG00000290076, VILL, SLC22A14, XYLB, ACVR2B, ACVR2B-AS1, EXOG, GORASP1, TTC21A, ENSG00000284669, LOC105377035, SLC25A38, ENSG00000223797, ULK4, TRAK1, SS18L2, SEC22C, NKTR, CYP8B1, SNRK,
TCAIM, AC104187.1, C3orf86P, ZNF852, CRIPTO, SETD2, ENSG00000227398, PTPN23, PTPN23-DT, RPS27P30, CDC25A, ZNF589, PLXNB1, PFKFB4, IP6K2, QRICH1, ENSG00000290315, QARS1, LAMB2, KLHDC8B, USP4, RHOA, TCTA, ENSG00000290318, BSN,
BSN-DT, GMPPB, IP6K1, SLC38A3, RASSF1, RASSF1-AS1, ENSG00000273356, MANF, ENSG00000288988, DCAF1, PARP3, ABHD14A-ACY1, ABHD14A, ACY1, RPL29, ALAS1, TWF2-DT, TWF2, GLYCTK, PHF7, BAP1, SEMA3G, SPCS1, NEK4, ITIH3,
ITIH4, PRKCD, SELENOK, ENSG00000289063, CCDC66, TASOR, SPATA12, RPL19P2, ENSG00000174840, AC092418.2, ARF4, ENSG00000272146, DENND6A, DENND6A-DT, PDHB, ACOX2, RN7SL863P, THOC7, MAGI1, SLC25A26, TMF1, FRMD4B, SAMMSON, ENSG00000290077, EIF4E3,
LINC00870, MTCO3P47, PDZRN3, LINC00960, ENSG00000288793, AC099542.1, CADM2, CGGBP1, LOC128031834, CSNK2A2IP, ENSG00000189002, PROS1, CPOX, ST3GAL6, ENSG00000239445, ENSG00000184220, FILIP1L, ENSG00000243974, ADGRG7, RPL24, ENSG00000244119, NFKBIZ, AC020651.2, LINC00636, LINC01215,
MYH15, CIP2A, DZIP3, PLCXD2, ENSG00000240766, PHLDB2, AC117509.1, SLC35A5, ATG3, BOC, ENSG00000239280, GRAMD1C, AC093010.2, ENSG00000241295, ZBTB20-AS4, LOC124909412, ENSG00000242816, LOC105374058, B4GALT4, TMEM39A, COX17, GOLGB1, ENSG00000288868, WDR5B, ENSG00000242531,
WDR5B-DT, KPNA1, LOC107984000, ADCY5, AC022336.2, UMPS, ENSG00000288713, ITGB5, ZNF148, ENSG00000289324, ZXDC, UROC1, CHCHD6, PRR23E, MCM2, TPRA1, MGLL, RPN1, ACAD9, ACAD9-DT, AC108673.2, ISY1, ISY1-RAB43, ENSG00000288996, ENSG00000289351
